Organism: Homo sapiens
Source: Enrichr library Rummagene signatures
Set type: gene sets mined from supplementary tables of open-access papers
Resource: https://rummagene.com/

Labelled up (625):
A4GALT, ABCD2, ABCG1, ABCG2, ABRAXAS1, ACAA2, ACSL3, ACSM3, ACTBL2, ACVR1C, ACVR2A, ADAM22, ADAMTS1, ADGRG7, ADGRL2, ADGRV1, ADRA1B, AGAP2, AGTPBP1, AHR, AKR1B10, AKR1B15, ALDH1A1, ALDOC, AMBN,
ANKRD1, ANKRD45, ANKRD7, APBA1, APMAP, ARG2, ARID4A, ARL15, ARL4A, ARL6, ARMC2, ARRDC4, ASTN2, ATP1B1, ATP1B2, ATP2B1, ATP6V0A1, ATP6V1C2, ATP8B1, AZIN2, B3GALT1, B3GNT2, BAMBI, BASP1, BBS10,
BBS9, BCHE, BCKDHB, BCL11A, BCORL1, BEX1, BEX2, BIRC3, BMAL1, BMAL2, BMP2K, BMP4, BMP6, BORCS5, BPHL, BZW2, C1QL1, CA13, CA2, CA3, CACNA1G, CACNB4, CALCRL, CBR1, CBR4,
CBX4, CCDC110, CCDC112, CCDC160, CCDC181, CCDC39, CCDC82, CCN2, CCNA1, CCND2, CCNYL1, CCNYL2, CCNYL3, CD274, CD83, CDC14B, CDC14C, CDC42EP3, CDCA7L, CDH6, CDH9, CDON, CDS1, CEP162, CEP19,
CFAP69, CHAC2, CHCHD7, CHGB, CHML, CHRNA5, CITED2, CKMT1A, CKMT1B, CLCN3, CLCN4, CLDN1, CLDN10, CLN5, CLU, CMTM8, CNKSR2, CNTN1, COL14A1, CORO6, CPEB3, CPED1, CPM, CPNE4, CRABP2,
CREG1, CTSL, CTSV, CXADR, CXCR4, CYB5A, CYB5R1, CYB5R4, CYFIP2, CYP24A1, CYP2R1, CYP2S1, CYP2U1, CYSTM1, DCAF6, DENND2C, DENND4A, DGKB, DGKG, DIPK2A, DIRAS1, DIRAS2, DIS3, DLC1, DMD,
DNAI3, DNAJB11, DNAJC1, DNAJC12, DNER, DNM3, DOCK4, DOCK5, DPYD, DPYSL5, DSEL, DUSP1, DYNLL2, EAF2, EDEM2, EFHB, EFHC1, EFNA3, EFNB1, EGLN3, EHD3, EID3, ELAVL3, ELMOD1, ELOVL2,
ELOVL4, ENPP1, ENPP2, EPB41L4B, EPHA3, EPHA4, EREG, ERMP1, ETFDH, ETNPPL, EXT1, EXTL2, FAIM2, FAM117B, FAM171B, FAM234B, FAM241A, FAM3C, FAM89B, FBXO16, FEM1C, FGD6, FGF13, FILIP1L, FKBP14,
FKBP7, FLRT3, FN1, FOXG1, FPGT, FPGT-TNNI3K, FRK, FRRS1, FXYD7, FZD4, GABRA2, GABRB1, GABRQ, GALNT10, GAP43, GARIN1B, GBP5, GCA, GCH1, GCLC, GCOM1, GDAP1, GDF11, GDPD1, GEMIN8,
GET1, GGH, GLCE, GLRX, GNAI1, GNG2, GNG4, GNPTAB, GPC3, GPR155, GPR160, GPR19, GPR63, GPRC5A, GRAMD1C, GRB14, GRIA2, GRIA4, GRK3, GRPR, GUCY1B1, H1-0, HDAC3, HEBP1, HEXB,
HHIP, HMCN1, HMGN5, HOATZ, HPSE, HSPA2, ID1, IER3, IFNAR2, IFT80, IFT88, IFTAP, IGF2, IGFBP3, IGSF11, IL18, IL1B, IL31RA, INAFM1, INTS13, IQCH, IQCN, IQUB, ITPR1, ITPR2,
JARID2, JPH1, KCNAB2, KCNC3, KCNE1, KCNH2, KCNH5, KCNH7, KCNQ2, KCNT2, KDELR3, KDM1B, KDR, KIAA0319, KIF5A, KIT, KITLG, KLF12, KLHL28, LAMC1, LAMP3, LCA5L, LCP1, LEKR1, LIFR,
LIG4, LIPA, LIPH, LMCD1, LRAT, LRP1, LRP2, LRRC49, LRRC63, LUM, MACIR, MAF, MAGEC2, MAP2, MAPRE3, MARCHF3, MBOAT2, MEF2C, MEGF9, MERTK, METTL23, MFAP3L, MGAT4A, MGST1, MICA,
MICB, MLF1, MLLT3, MMD, MMP10, MMP12, MPP7, MSANTD4, MSTN, MTCL3, MXI1, MYO1D, MYZAP, NAP1L3, NDFIP2, NDNF, NEK1, NELL2, NFASC, NFE2L3, NFIL3, NGFR, NLK, NME5, NME7,
NMNAT2, NMRK1, NMUR2, NOL4, NPAT, NPNT, NPTN, NR6A1, NREP, NRGN, NT5DC2, NXPH4, NXT2, OGFRL1, OLFM1, OTULINL, P2RX7, P2RY1, PADI2, PAG1, PAIP2B, PAPSS1, PAQR3, PARD6B, PCDH1,
PCDH10, PCDH17, PCDH19, PCDH9, PCLO, PCSK1, PDE5A, PDGFRL, PEG10, PELI1, PEX2, PHYHIPL, PI4K2A, PIGF, PIGM, PIK3R3, PIM1, PIP4K2A, PKIA, PLA2G12A, PLA2G4A, PLAG1, PLAT, PLD5, PLEKHA5,
PLPPR1, PLPPR4, PLS1, PNP, PODXL, POGLUT2, POLR1F, POLR2H, POLR2M, POLR3G, POU3F2, PPAT, PPM1J, PPM1L, PPP1R21, PPP1R3C, PPP2R5A, PPP3CA, PPP4R4, PRDX1, PRKAR2B, PRKCG, PROSER1, PSAT1, PSD3,
PTDSS1, PTPN3, RAB29, RAB33B, RAB39B, RAB3A, RAB3B, RAB3IP, RAB6B, RADX, RALGAPA2, RAP2A, RAP2B, RAPGEF2, RAPGEF5, RASA4, RASA4B, RCN3, REEP6, REPS2, RFPL1, RFPL2, RFPL3, RFPL4A, RFPL4AL1,
RGL1, RGMA, RGS2, RGS4, RHEBL1, RIDA, RIIAD1, RMND5A, RND3, RNF128, RNF13, RNF150, RNF24, ROBO1, ROPN1L, RORB, RPS6KA3, RTBDN, RUNDC3B, S100B, S1PR1, SAT1, SAV1, SCIN, SCN9A,
SDCBP, SDHAF3, SEMA5A, SEMA6A, SERPINE2, SERPINI1, SERTM1, SESN3, SFR1, SGIP1, SGK1, SGTB, SH3BGR, SHQ1, SIK2, SIX1, SKAP2, SLBP, SLC12A2, SLC16A10, SLC16A12, SLC17A5, SLC17A7, SLC1A1, SLC1A2,
SLC25A27, SLC26A7, SLC2A14, SLC2A3, SLC35D4, SLC36A1, SLC40A1, SLC46A3, SLC7A3, SLC7A8, SLC9A9, SLFN11, SLFN13, SLITRK1, SLITRK3, SLITRK6, SMIM10L1, SNAP25, SND1, SOCS4, SPCS3, SPICE1, SPINK2, SPRY1, SPRY3,
SPTLC3, SPTSSB, SRD5A3, SRXN1, SSBP2, SSX1, SSX2, SSX2B, SSX3, SSX4, SSX4B, SSX5, SSX6P, SSX7, SSX8P, SSX9P, ST3GAL5, ST6GALNAC3, ST8SIA4, STAT4, STC1, STIM2, STK38, STK38L, STMN2,
STX7, STXBP5L, SUSD4, SYN1, SYT14, TAB3, TASP1, TBC1D7, TBC1D8B, TBPL1, TC2N, TCP11L2, TDRKH, TEC, TEX15, TEX9, TFPI2, TGM2, TIFA, TIMP3, TIPARP, TMEM107, TMEM108, TMEM131L, TMEM144,
TMEM14A, TMEM170B, TMEM205, TMEM255A, TMEM35A, TMEM41B, TMEM45A, TMEM47, TMEM60, TMEM70, TMOD2, TMTC2, TMTC3, TNFRSF9, TNFSF18, TNIK, TNNI3K, TPD52L1, TRMT9B, TSPAN13, TSPAN33, TSPAN7, TSPYL2, TTBK1, TTLL6,
TXNDC16, TXNIP, TXNL4B, TXNRD1, UACA, UBL3, UGT3A1, UGT3A2, UGT8, ULBP1, ULBP2, ULBP3, ULK4, UNC13A, USP53, VASH2, VGLL3, VPS13A, WDR17, WDR19, XPR1, YPEL3, ZMAT4, ZMYND10, ZNF483

Gene set: PMC7265429-41419 2020 2586 MOESM11 ESM.xlsx-DMSO-SAHA UP-geneSymbol
Study: PMC7265429
